glyoxylate metabolic process
Danio rerio, Gene Ontology annotations

The chemical reactions and pathways involving glyoxylate, the anion of glyoxylic acid, HOC-COOH.

Identifier: GO:0046487
Synonyms: glyoxylate metabolism
Parent terms: is a aldehyde metabolic process; is a monocarboxylic acid metabolic process
Child terms with annotated genes: glyoxylate cycle (1); glyoxylate catabolic process (1)
Aspect: biological process
Evidence codes: IBA biological aspect of ancestor

Genes annotated directly (1):
- hyi (hydroxypyruvate isomerase): involved in, IBA

Further genes annotated to more specific terms (2):
hoga1 ugl
